Organism: Homo sapiens
Source: KEA3, Cheng.KSIN library
Content: kinase-substrate interactions compiled by Cheng and colleagues

Substrates (66):
ACP1 ADAM15 CBL CCDC50 CD247 CD28 CD33 CD5 CHN2 CTTN DAPP1 DGKA ERF ESR1 ETS1 EZR FGR G3BP1 HDAC8 HNRNPK IL2RB IRAK1 ITGB2 ITK KLHL25
LCP2 MAPK12 MAPK14 MBNL3 MED28 MTA1 MXD1 NFKBIA PECAM1 PINX1 PLCG2 PPP2CA PRDX1 PRKCQ PTEN PTPN6 RPA2 SH2B3 SH2D2A SHC1 SIGLEC10 SLAMF1 SLC25A4 SMAD4 SMARCC2
SOCS3 SPTAN1 SSBP3 STAT2 STAT5A TRIM16 TRIP10 TSC22D3 VAV1 VAV2 VDR VHL WAS WWP1 ZAP70 ZYX

Kinase: LCK (LCK proto-oncogene, Src family tyrosine kinase)
